Hepatoblastoma
Homo sapiens, Enrichr library DisGeNET

Set type: genes associated with a disease
Resource: https://www.disgenet.org

Genes (234):
IGFBP3, AXIN2, SF3B1, MIR21, DKK1, EIF4EBP1, MIR7-3HG, CLDN1, CAPRIN2, SLC6A6, TRPV1, CDKN1B, MIR492, ZNF629, HSPG2, NECTIN1, AXIN1, TLR4, PTPN11, CEP43, MDM2, APOA1, PIK3CA, TICAM2, SREBF2,
F2, TTR, PCNA, CTNNB1, RPL36A, SETBP1, DLK1, ABCB1, FOXG1, CDKN3, CYP4F3, ZNF436, NSD1, BAAT, EPHB6, AGT, POLD1, HLF, SPOP, OTC, ERBB2, APOE, MIR224, APOC3, CIB2,
GCG, CDK1, HES1, CALCA, IGF1R, SLC67A1, CDKN1C, TMED7-TICAM2, SLC37A4, PLK1, ESR1, TGFA, ZNF253, SOX2, MIR371A, CEBPA, CITED1, CCND1, CAT, LPIN1, PTPN13, SOCS1, MYC, CHTOP, IFI27,
TNF, CXXC4, KREMEN1, APC, UROD, TACR1, NFE2L2, PIK3CB, SERPINE1, YY1, SMAD7, F7, BAX, BECN1, GATA4, IL33R, GLI1, NLRP3, IRS4, CYP3A4, APOB, KCNQ1OT1, GPR162, VEGFA, DNASE1,
ATP8B1, SERPINA6, PLAG1, INSR, AHR, KRT19, CYP2B6, EPOR, CDKN1A, MET, KCNQ1, FAS, REG3A, DAPK3, TERT, TRPV4, WNT1, KEAP1, MAP3K12, PEDS1-UBE2V1, CD46, AFP, SERPINB3, CD44, BTRC,
ZNRD2, LECT2, CLDN7, RREB1, NR1H4, PROM1, PNPLA2, MIR222, IGF1, HNF1A, AKT1, TSC1, ICAM1, EGFR, TAC1, GSTK1, TBX3, KRAS, RRM1, NQO2, NKD1, ABCC2, ACVR1, DLL1, PIK3CD,
CIB1, TMED7, LDLR, SLCO6A1, ZNF569, ARG1, IL6, SERPINA7, MTUS1, ALB, SOD3, CDC20B, SHBG, PPP1R1A, GLUL, FN1, CLDN2, CEBPB, MIR34A, IGF2, FASLG, POTEF, PSMD9, HHIP, MT1G,
OXA1L, POU5F1, HSPA5, TBC1D9, BIRC5, MSH2, CRNDE, PCLAF, SERPINF1, PIK3CG, ELANE, UBE2V1, PPARG, PSC, AMER1, THPO, ZNF763, ACTB, PTCH1, EPCAM, HPSE, BCL2, IGFBP2, THY1, MPO,
IFNG, DCTN6, GLB1, CEACAM5, HAL, MDM4, NQO1, HGF, H19-ICR, REG1A, EPO, H19, CDKN2B, CDC25C, DKK3, MT1F, PEDS1, RASSF1, YAP1, MLH1, CAST, NANOG, CDKN2A, CDKN2C, ABCA1,
HNF4A, TP53, IL1B, GPC3, HGS, DNLZ, HTATIP2, ANPEP, SHH
